mmu-miR-3074-1-3p
Mus musculus, DIANA-TarBase v9

Targets supported by HITS-CLIP (18):
- Ccdc186 (coiled-coil domain containing 186)
- Ccnf (cyclin F)
- Crybg1 (crystallin beta-gamma domain containing 1)
- Dcun1d3 (defective in cullin neddylation 1 domain containing 3)
- Dram2 (DNA-damage regulated autophagy modulator 2)
- Frmd8 (FERM domain containing 8)
- Ktn1 (kinectin 1)
- Lnpep (leucyl/cystinyl aminopeptidase)
- Myc (Myc proto-oncogene, bHLH transcription factor)
- Naa25 (N(alpha)-acetyltransferase 25, NatB auxiliary subunit)
- Nol11 (nucleolar protein 11)
- Tex2 (testis expressed gene 2)
- Tfe3 (transcription factor E3)
- Tmem109 (transmembrane protein 109)
- Ubc (ubiquitin C)
- Ube4b (ubiquitination factor E4B)
- Wars1 (tryptophanyl-tRNA synthetase1)
- Wasl (WASP like actin nucleation promoting factor)
